Organism: Homo sapiens
Source: Harmonizome dataset ENCODE Transcription Factor Targets (part 2 of 4)
Set type: transcription factor
Association: target gene-transcription factor associations by binding of transcription factor near transcription start site of gene
Measurement: transcription factor DNA-binding by ChIP-seq

Genes, continued:
MIR1252 ATP2B1 CIBAR1-DT DKFZP434J0226 BOD1L2 CELA3B ANKRD54 GPD1L EVI2B FAM114A2 DUSP4 HNRNPH2 RAMAC NAGA KCTD8 MORN5 CSNK2A2 ACBD4 KIF15 LOC253573 GGTA1P OR1E2 BASP1 COL9A2 NEK9
JKAMP PHOSPHO1 MIR1236 PPP1R37 LYPD6 GOLGA5 CAPS2 GFER DKFZP434A062 GEMIN7 IFI35 IFT46 HAUS8 IL7 COL1A1 KL GAL3ST4 PDK3 LOC100507053 CAV2 ANAPC15 NANOS2 LINC00028 MIR3619 FSTL1
OIP5 GINS1 EXOC3 NPL OSGEP CRIP1 AHSA2P MIR19B1 CIB2 CIRBP-AS1 LAMA3 WASHC4 EMC1 VSIR CASTOR1 CRAT HSBP1L1 PPP1CB ARID5A C11orf65 CCDC178 PPP1R26 PIP5KL1 ARHGEF1 MNS1
CIMIP5 DIAPH2 MRPL13 PPFIBP1 KEL FCF1 MECOM MTRF1L PPIL4 CTBP1-DT BRD4 DRD3 GAREM1 MIR1286 COL18A1 CHD1L MTFMT COX6B1 EYA4 PLD1 FAM162B B4GALT3 H2AC11 LDLRAD2 POLR2K
HDAC7 MCU MAP1LC3B MLC1 FRMPD1 FBXW12 LRRC71 CCDC39 B3GALT1 FAM47E-STBD1 GANC MTHFD1 MRPS2 LOC100128288 CCNP MYL4 FYCO1 FAM234B AXIN2 CPA1 CCN3 ELANE OXA1L H3C7 JAGN1
NUP160 NKIRAS2 CAND1 MIRLET7BHG ANGPTL3 PDK4 MGAT4A IQCH IRAK4 DHDH F2 C22orf46P FOXA2 FARSA GALM LEFTY2 MIR615 MAP6D1 ITGB5 ANGEL1 ANAPC2 MIR3155A OSTCP1 MIER3 GPT2
PPP1R9A KCTD11 MLLT1 EFNB3 GTPBP8 MB P4HB HYLS1 BCAR1 CCKAR CES1P1 ENSA GNL3 MIR152 AGO1 NDC80 C9orf78 PPP1R2 CCDC32 DDAH1 C4BPB MXD4 CHIC2 C12orf43 NPM3
MIR3649 ACACA PMM1 HVCN1 FRG1 EFCAB13 MIR4284 MIR3190 ADISSP DMRTC2 MIR611 CSGALNACT1 HINT2 COPE MIR139 FRRS1 IL1RN NOVA2 ABCC13 AMZ2 MIR34C DDX21 FKTN CAMSAP3 MYO5A
MICOS10-NBL1 MIR4469 NMBR MLF2 COMMD3-BMI1 CAPRIN1 MIR1203 MBOAT7 CDK11B KLHDC4 YJU2 HMOX1 FBXO9 ANKS3 GPD2 BID ACTN4 ARHGEF10L DNAJC9-AS1 PARVB ADAMTS5 CMTM6 C5orf46 LOC554206 NHLRC1
DCAF10 NAPG ARPC4-TTLL3 CNOT8 EDARADD COMMD4 IFRD2 FBXO24 DAND5 CYP2W1 NFKBIB B3GNT9 MYO5C ECE1 MRPL3 CSH2 ALX1 FGFR4 AGMAT DNAJC19 KMT2B GALK1 ARID1A NDUFA2 POU4F1
CHURC1 NETO2 KCNIP2 PDXP CASKIN1 ICAM1 PIERCE1 MIR3652 B4GALT6 MCAM NRP2 GJB5 RTL10 FGFR3 CACNB3 KHDC4 EOLA1 PSME3IP1 LST1 NDUFA1 NPEPPS ARHGEF3 CCDC63 P3H4 NHSL3
LOC401052 MTMR9LP FLOT1 DOCK2 TENT2 MIR3150A ARF5 DHX57 FPGT GTPBP4 DPH5 NOS1AP CYTH3 NIT1 ASMTL-AS1 AHCY FBXL21P LAT2 CBFA2T3 NUP98 DVL1 GSTK1 HGF ADSS1 EPPK1
FGFR1 LOC388553 CENPK FEM1C ITGA7 ADGRA2 MIR4648 HOXB9 FHIP2A KICS2 PHOSPHO2-KLHL23 LOC100506688 PMS2 MCAT HHIP CEP19 CCDC68 CT83 KLHDC10 DESI1 MIR1287 HK1 CDKN2D IFT122 PIWIL2
LIPG CEL INAVA CD68 LOC441666 FSTL4 TSLIG2 MVP CARD16 MORC3 GIGYF2 MKS1 PIM1 CHST6 CD27 GIMAP5 CLEC17A ENOSF1 DANCR PDCD6 KIF4B MIR376C LRMDA CALB1 CNOT4
BANF1 PNPO IFNGR1 LPA LHX1 PCDHGA3 CMPK2 MAFA MALSU1 ACER3 FGFR2 FAS MIR194-1 NIPAL1 MIR3677 HAS3 LINC00273 GJD2 CDC73 PON3 C11ORF48 ADIG CCRL2 GRHL3 MIR613
BCAT1 PEX11G MADD ELP1 NSUN2 ALPG MRPL1 INTS12 PDXDC1 AP1G2 AHDC1 CHMP4B HSPA9 MANF DPY19L2P2 ODAPH MIR1538 ACOXL CIP2A SPMAP1 KIF19 CEP89 CHSY3 MCRS1 HEXIM1
CD1C EGLN3 MIR4257 BORCS7-ASMT FZD3 ALDOA ALOX12B MPP3 LRRC3C HSD11B2 OR52N2 CHRD MATCAP2 KRAS CST5 FBXO31 IGFBP6 HDDC2 PAX6-AS1 GIPC3 CAGE1 COX5A MIR663A LY96 GALNT16
STMP1 PPIG LAG3 LY6G6C LOC100131496 SPACA9 CHMP1B AHCTF1 ARHGAP21 CREB3L1 CSF2RA LOC648691 PINX1 ACTN1 PCOTH OGDH ERAP1 NT5DC3 GABRB1 DNAAF2 NAPSB CMTM3 HIF1A-AS2 GREB1L IPO5
CNN2 CAMTA2 MIR3197 NEFH DAZAP2 BTG2 MCM4 MIR7-3 DHCR7 FLT3 PIK3R4 GPR171 CLINT1 GIMAP3P ASPH E2F6 PHF12 HCN3 H2BC6 KANK2 FANCD2 LOC100130417 NLRC5 FBXW5 CACFD1
POLM KIAA1755 RMC1 CCDC97 EXOC3-AS1 AP4E1 PAN3 CCDC117 NPR2 BCL2A1 CFAP144 MITD1 MYO1A AP1G1 POU2AF1 HHEX MIR4493 PPIEL PLEKHB2 ATP6AP2 IARS1 CHRAC1 PARP6 KIF7 PPP1R17
ADAT3 LACTB DMXL2 HDGFL2 FBXL5 FKBP5 MIR155 PDE9A MRPL52 AUNIP CD200R1 BSX KRT79 DPH1 NCOA4 NUP42 POLR3A DYNC2H1 OSGIN1 NCAPD3 CTSZ DARS2 CCSER2 PPP4R1L NTAN1
CDC14B CASP2 CALML4 ARHGEF28 ERC1 MESP1 ARIH2 LINC00466 BRAT1 FARS2 MORC2 FLVCR2 ELK1 CEP135 PLK3 ILRUN CCL4 HYAL1 KCNN3 COPS4 AP1M1 NOP16 DMXL1 LOC653486 GPR20
APOBEC3F APP DICER1-AS1 ERCC6 NCAM2 ABCC6 PINK1 CTPS1 FAHD1 ABHD6 PLSCR1 DPP10 APC2 GABRA1 GPATCH2L MBOAT4 DEPDC1 NPRL3 GHRL BTN3A2 CRACR2B NOTCH2NLA NRDC CDK13 EP300
NSUN3 DZANK1 MCRIP1 ADAM23 BCLAF3 PEX16 P2RX3 KLF6 CCNB2 MIR195 CRIPT ALDH2 EXTL1 MLH1 DGKE ANTKMT GEN1 NLRP11 HDAC6 ARL8B IFT88 PPA2 MEGF11 DNPH1 IL20RA
C9 PNPLA1 FEV DDR2 BMAL1 MRPL22 ATL2 PCGF3 KLK8 MIR3939 ARHGEF12 GJB3 BIRC2 MVK AADAT LINC00467 PPP2R5B PCK2 PHF8 LINC00304 FBXO3 CRISP3 COL7A1 MCM6 LOC100506844
GMCL1 HNRNPA2B1 MTDH KNL1 DHX37 C15orf61 C1orf122 CHID1 PALB2 COL6A4P1 CREBBP CHAT MRPL21 NRAS LINC00862 PLPP5 TSLIG3C P2RY2 ACVR1 GTSF1L GNS KLHL23 DEGS1 EBAG9 POMT2
POM121 NAMPT CCDC110 LRRC2 DSTN MTX2 CLASRP CRYAB HSD11B1L CCDC171 NCMAP FRMD6 INPP5J NUMBL DNAJC24 DMAP1 HOXD12 PCBP1-AS1 GCN1 HCG25 C2CD5 NLRP10 NDFIP1 AHI1-DT LCOR
MROH2A LDAH HAPLN2 ANAPC11 CDKN3 INSIG2 MAP3K21 MIR193A IGLL5 FABP6 PLEKHO1 PPP2R5A PCBP2 LINC01816 BZW1 PAG1 PLEKHA1 LINC02694 LOC440434 PFKFB4 PARP16 MIR22HG FAM216A GABRG2 FAM229B
MYRIP MT1G GCNT1 NCLN FLNA GRIN1 BAG1 NXT2 CALM2 VIRMA FSIP2 ETV7 ACADVL ANKRD33 MCPH1 ANKRD26 BET1L LOC100128164 NDUFAF5 CHST12 CDK5RAP2 FERMT2 NAPA KCNH6 KLHL29
MBTD1 COL5A1 BEND6 ARHGDIA MYO5B GBA1 MTARC2 C6orf136 BRIX1 AASDHPPT NFATC2IP NEK8 ANAPC5 H2AC15 HOOK3 ILKAP GNAI1 LINC00652 BTBD10 MIR623 FBXL18 LHX2 ABHD13 LOXL2 MSH4
MIR4649 IL23A POU6F1 HAL PAX6 ATR GMDS ARHGAP18 ITFG2 MYO1G CLIC1 MIR4726 KRTAP5-5 H2BC17 CTCFL ATP1B3 NUDT15 CTCF LTBP1 MAP2K3 DCANP1 ARHGEF16 PLXNB2 PCNT B3GALT6
GPLD1 DDX31 CFD OLFM3 LGALS8 BAD MAN2B1 NACA MYEF2 CASS4 CDCA7L GEMIN8 NEDD9 CDC42EP1 C1orf210 CAPRIN2 GET4 PEX7 BSG MED17 BTBD7 MLNR DIDO1 LIN37 LY6G6F
FAM110A NDUFB1 EPS8L1 OCIAD1 PPP2R5D NIPA2 LOC200772 INVS PDCD1LG2 ALYREF APBA2 CCDC71L NETO1 OAS2 EDEM2 IER5L CEP162 INPPL1 AHNAK2 POP1 CASKIN2 MIR3908 FBLN1 ARHGAP29 AGMO
OR8G1 GOLIM4 SANBR MIR34B CKAP2L DNMBP MIR4686 CCDC102B H4C12 FAM199X DLK2 NELFE LIPC LDLRAP1 MED23 BARD1 GLUD1 ERMAP MSH2 FTO ANXA7 MMP14 GCSH HACD2 EDC4
CHRNA5 NDUFV1 KIAA2013 NCSTN BRK1 HEXA CPM LYPLA1 ATG7 PATL1 EPCAM MEX3B CFAP90 NEXN SMIM45 BORCS8-MEF2B FSD2 NRSN2 PCLAF KLHL8 MOCS3 KASH5 PLEC ASCL1 GNA12
GRIK4 APH1B GOSR1 PANK1 HIF1A PLPP1 ABL2 LPCAT4 POLR2D EIF4B MIR4716 KLK4 CD226 B3GNT1 FN3KRP MXRA8 HRK LOC641746 FLJ37201 DMC1 NCK2 C3orf38 LHFPL4 C10orf88 MIR632
NECAP1 ATP5MC1 CYB5D2 CGN POLR3G MIR629 NXT1 MIR4287 GGN OIP5-AS1 AKR1C4 PAIP2 LOC439994 DDX6 EMC6 CDK6 EREG ACSM4 GMPPB MIR3591 ARHGEF37 DNM1 SLC33A2 DLX3 NEGR1
IRF9 LNPEP PISD AGTR1 CD24 MMP27 NAP1L4 IGSF8 PAXX PEBP1 CD164L2 FBLN2 OR2A25 PGP CLEC11A CDC27 FCHSD2 CLCN4 NME2 NPHP1 ENOX2 LRRC1 MICALL1 LZIC C22orf39
HCRT LOC100129620 KRT17 IFT140 FAM111B FBXL22 CCR1 ARL6IP4 BEX5 GALNT18 ABCC4 LURAP1 NOD1 CDKN2C KCNA6 MOB3B DPY19L3 MSI1 ECI2 ADAMTSL2 CCDC74A MMP19 LOC100507373 GGACT ADRA2C
C3orf80 CCT8 LINC00112 EN1 CHEK2P2 GIT1 CNDP2 NCOA6 ITFG1 MFSD2B HSPB1 NR1I3 CTDSPL GNPTG KCTD3 HLA-H CYB561 QNG1 G6PC1 CCDC80 MPZL2 CTNNBIP1 GMPR KIAA1958 ETHE1
MAT1A SPEN-AS1 MAPKAPK5-AS1 LY6S-AS1 CAMKK2 MLLT3 CCS ARRDC1-AS1 HTT CALCRL CKS1B CACNB2 FBRS CD48 LINC03042 DYNC1I2 CDYL2 HMGB3 PAQR3 CERCAM AHI1 DVL3 C15orf62 LOC100289230 GBP7
NOP2 FASN CWC25 LRATD2 KPNA2 GTF3C4 DCUN1D2 BTN2A2 KRTAP10-12 ACOX3 CIDECP1 APOA2 DGAT2L6 MTBP NTHL1 APH1A NR2C2AP ARHGAP24 MSN LONRF3 OMP GPC4 DIABLO H2BC21 NUP58
KRTAP12-4 KIT NCEH1 IL9 GPATCH8 HACE1 MIR3155B ARSG DMRT2 PIBF1 MYCL COX7C CDKL4 GET3 MON1A LSM11 IL32 ATP5F1E BLVRA PCED1A C17orf58 CCDC85A ERLIN1 PLA2G4F FBXL6
POGLUT1 NUMA1 LOC728743 IL10RA HNRNPC ACP1 FKBP7 GATD3 L3MBTL1 KIF2C ALG6 CCT6A2P DTNA MRPS22 ATPAF2 CRELD1 OTUB1 FEZ2 BAGE3 DUSP18 COL23A1 LOC100506469 HARS1 PLEKHA8 ERF
OXCT1 LOC339803 LSM1 FGF13 GARIN1A DUSP6 KCNJ5-AS1 PCNA FUT4 ELAVL1 EML4 GPR135 MTF2 B3GNT6 CEP290 AK4 NEUROD4 PIP4K2B MED7 CCDC69 CHRNA7 BBS2 LPGAT1 CHMP5 NOL4
DOCK6 CGAS PCDHGA6 PPP1R3E MFN1 CCDC142 IL1R2 ATP5IF1 C5 MORN4 C6orf120 GAS2L3 ABHD17C CHD1 KCNH2 PHYHD1 EIF4G3 ICAM3 LOC442497 GABPB2 FUT8 HOXA1 ARHGAP19-SLIT1 ATXN2 HLF
CRB3 PIH1D2 MS4A15 C6orf47 CNOT11 LYPD3 MEGF9 PFDN5 GSE1 CYB561D2 C1QL1 KAZN MIR4766 H3-4 C1orf174 LMO4 CXCL11 KPNB1 MIR4449 ADM ANKRD16 NDUFB9 DARS1 MMP1 CNN3
CRIP2 GPS1 KIFC2 MLH3 MIR181A2HG POLE4 NFKBIE MAD2L1 LOC100287846 EEIG2 C2CD2L HINT3 EXTL2 PAFAH1B3 GADD45B CPE PBX4 CRNDE MFAP1 C10orf53 EXD3 HSPA1L PKD2L2 AP3S1 AKR1A1
CALD1 CARD6 POLR1C ANXA9 KLF5 PLRG1 CYP27A1 FYTTD1 FANCL ACVR2A COL12A1 COQ5 NOL10 L3MBTL3 LINC02908 ATP8A2 DDA1 CDC42SE2 POC1B-GALNT4 PLOD1 ITPK1-AS1 BICDL3P CROT GABARAPL1 FAM217B
HSP90B1 CDCA3 CXCL10 NGF NCAPG MIR4471 CHMP6 IRS1 NDUFC1 FSD1 DENND4A ID4 MT1E FNDC5 PLEKHA2 AKAIN1 DNAJB5 JAM2 TIMCC MIR101-1 C1QC GPR15 ERI1 GNAS-AS1 AVP
MIR1226 FFAR1 NDUFC2-KCTD14 ADGRV1 LINC00313 MIR4254 C2orf42 DENND5B APOF DHX29 ELL3 NAGPA KCNK12 POU2F2 RTL8C ANO6 BAG4 NFATC2 LOC100133091 COL4A4 ARHGEF25 PCCB ALG14 C1orf53 LOC113230
DDX60L PCSK9 NME6 LDLRAD4 MSANTD1 NF1 TMEM121B N4BP2L1 MSH3 CRX DPH3 CPA3 LOC100505666 FSTL3 MAVS INCA1 PIK3AP1 ADCY9 ERO1B BRCA2 LOC653653 ERBB4 MIR4426 NOP56 DDX3Y
PPP2R5C EEF1AKMT1 LINC02872 GPRASP1 LILRA2 FGD6 DECR1 MAN2A2 CIAO1 FZD5 NUDT4B MED15 PDPR HSD17B12 GALNT4 KLHL18 PRXL2C DPM1 HSP90AB1 ANKMY2 GBX2 GSK3B NAA15 PARD3 LOC257396
LRRC8C-DT CHCT1 CLN6 AMIGO1 MCM10 MDM2 CT62 ANKRD42 OGFOD3 ARHGDIG C18orf32 MRI1 CFAP97D1 B3GAT3 ARL1 PARN MRPL11 MIR200C KIF17 AMPD3 C21orf58 AMOTL1 CITED2 PPP1R1A PCDH7
FGF18 ADGRG7 DERL1 CEP20 BCR PLEK MAPT FAM184A IPO8 DENND6A EIF3B CELSR1 C2orf15 GAB3 H2AC13 FBXO41 JUN LRRC41 MANEA BRCA1 CLEC2B CFAP298 CLOCK MATN3 MIGA2
HMGN1 HIVEP1 MIR3609 DOCK5 ABCC5 HS3ST3A1 BORCS8 MAOA CLEC4GP1 CASTOR3P GAL PLAT NAPEPLD INHBE EFHD2 NUP188 NAA60 METRN CD109 JAM3 BCAP31 MTPAP BAP1 HARS2 NXPE3
DAPK3 GLG1 CLEC4C LINC02909 LETM2 ITGB1BP1 MIR499B MME LOC643201 ABCC2 MRAS GTF3A MSH6 IGFLR1 CTSC PDIA5 EXOC8 MTUS1 APOD DHRS13 CLDN15 LRRC75A CYCS ANKRD19P TENT5B
CDC34 PFN4 CPEB3 EDF1 GPR107 C1QTNF2 MYL12B LMAN1 VCF1 PAK6-AS1 MIDEAS PET100 FCGR2B FUT7 NUP210L MIEF1 DCTN4 EHMT2 CD46 ANKRD55 MPND NFE2L2 FER1L6-AS1 CERS6 CDK9
GLDC ATP5MC2 MIR4253 GULP1 HFM1 ACKR3 BBX HTRA1 MUCL3 CHP2 CLMB DNAJC16 ATP11A CDK2AP1 LSM2 EOMES CTRC MBD1 KLRC3 MIR670 G2E3 MTMR2 CD164 NSUN7 IDH3B
PCOLCE2 PILRB TAFA2 NCF2 KRT16 MAPKAPK2 GPSM2 MIR659 ATAD3B ART1 NOB1 MAP3K4 ERO1A CEP350 GPSM3 ACTC1 PLCE1 GRHPR HOOK1 AQP1 AP2A1 MIR4711 HS3ST1 DTNB NR4A3
APIP DHCR24 ARID2 TCIM APPL1 NECAB2 BNIP3 CLU DCDC2C POLR2J3 FBXL8 LINC02870 GLT8D2 EIF2AK3 HNF1A MCOLN1 CALCOCO1 ACTL6B MIR3148 ERAL1 CHCHD5 CENPB MBL2 CACNA2D3 MIR3613
HSPB9 HACD3 MAP1LC3B2 POM121L2 AGBL3 PAX9 HNRNPF CSNK1G3 ICA1L KAT14 MAP2K5 MIR3160-2 GATA3 RETREG3 DPH6 CEP70 AKAP7 CSNK1D CARD11 PPP1R13L FAM117B MIR1914 MOB4 FOXA3 GPSM1
MYBPC3 MRS2 CFL1 DHRS12 CATSPERD OR2C1 MFNG ANP32B SINHCAF ADCY1 MAP3K6 PIH1D1 MISP NONO MIR4271 HCG4 LRP3 MIR3160-1 CFAP43 MCF2L GABRQ KCNJ10 MLLT6 CDCA7 CLDN2
ATP1A3 LRRC45 NOP14 GOT2 CCNH GTF2H1 DCXR FXN FAM120B MLF1 IL17B NOS3 MADCAM1 AHCYL1 CLIC5 NANS PAH CYBA IRAG1-AS1 DRD1 MIR484 HOXA7 CDC37 CCDC122 DEMA1
EME1 FSAF1 ARL2 PAK1 BMP8A PUDP CD53 MTIF3 CCNDBP1 HSPB8 BCL2L2 MUM1 H3C10 MIR583 BARHL1 BTRC LOC284395 ASPM MAZ EDEM3 ATP5F1A PCM1 GLMP PPP1R12B DENND1A
PCGF1 CSF2RB HDGFL3 LTBP2 CSF3R ELAPOR2 MAPK8IP2 KIF6 CKAP4 BAGE4 LGALS9 LOC100505622 OSM ADAM28 CARD14 NMS CAND2 LTK AAMP DNAL4 EPRS1 FLI1 PEAK3 PCNAP1 CEBPB
KDM1A ATIC NPDC1 HSPBP1 LRTM1 LINC03033 NABP1 ARMCX6 MTIF2 MET LPAR5 CGB2 KCNAB2 ATOSB GBA2 MAP3K5 NUDT9 NUDCD1 PKN2 CTNNA1 MIR376A1 MACC1 CLRN1-AS1 UQCC4 CXCR5
ADGRF2P POP4 MMEL1 PDGFRL LINC01963 PPP2R3A PCED1B ACSF2 PIGZ ACOT9 ANXA5 MIR4657 EIF4EBP3 DHX34 ARPC2 KIF11 TENT4A BCL7C AFAP1 EHF MIR181D CA14 MST1R GUSB BCL7B
PAQR7 IGSF1 HOGA1 ATP6V1G1 KPNA4 FXYD1 GLRX PADI4 DPP4 MYG1 IGDCC3 FAM135A GCH1 FNDC11 C1GALT1C1 MIR4756 NEU1 CACNB1 FA2H IL11 CD38 NSMF MED13L ACTBL2 PLEKHF2
CD72 HMGA2 GMPPA FTX ERCC8 PDHB IFITM1 MPV17L2 NXF1 HSP90AB4P GRAP2 GTPBP10 MIR451A IMP3 AAMDC ONECUT3 MIR1-1 MIR122 AMER3 ENHO GPX3 PKDCC ANKRD18A DCAF5 GRAMD4
LOC154449 COMT GSTA4 LZTS2 PLA2G4D MRTFB MIR143 MESTIT1 PPP1R21 INTS5 NR2F1 GBP2 LPIN1 NEFL HSPB7 DEDD HM13 FAM221A LOC646903 HDAC10 PHRF1 LOC100499489 HDAC8 DNA2 KLC1
CYP11A1 BOLL AAR2 ICAM5 COX19 HPCAL1 MBTPS1 H3-3A DHTKD1 NACC1 FLJ21408 KLHL26 CCNC ALDH5A1 KIAA1143 IDS MIR3650 AFG3L2 CBFB P2RY1 ITCH H2BC14 H2AC14 MKLN1 MAU2
NOTUM PDE3B ACTRT3 PARVG PBXIP1 PCDH9 CTNNA2 MIR2276 ERBB2 CAPZA2 LPCAT1 HSPA5 PFKFB3 CBR1 ECT2 PAN3-AS1 RIMOC1 KLHL7 LRRC20 MIR3945 MAP1LC3C CCNO NMU AQP9 FAM27C
FNDC8 EID3 GFAP MIR574 HIBCH MRPS31 PPP1R15B CPSF4L GNA11 LAMB3 MIR564 CTNNAL1 HOXD4 BSN OLFM1 COL8A2 IRAG2 CDPF1 MTRFR NHEJ1 MINDY2 MIR1253 NUAK2 ADAM9 ANKRD31
NT5C1A DSN1 AMD1 PAPOLA CATSPER4 MYO9A LDLRAD1 CLK1 ASB8 IQUB MOXD1 POLR2G SPOUT1 ARPC3 MAP2 GLYCTK FAM221B ATP6V1E1 FRY CFAP74 HNRNPL H2BC9 MIR22 GPS2 PPIE
CRYGN LOXL3 ADPRM LCNL1 DMPK H4C5 ARHGAP11B GFM2 OR5B21 AGPAT1 ALDH7A1 ARMC10 MIR4665 CMKLR1 PDLIM4 FMN1 FAM47E KBTBD4 GJA1 NSDHL HMX3 PLAAT3 JPH1 BCL2L11 KRT10
PCCA PPP2R1B LRRC37BP1 EIF1B GARIN2 MST1P2 BRWD1-AS1 LOC643542 FOXG1 C12orf75 IRF2BP2 LRP1B ITGAL ABHD14B MT1F IGFBP7 LSR EIF5A2 COA6 DLX2 ATP5PD KLHL35 BRD7P3 DLG5 KLHL25
NDUFB8 SNU13 OR8G5 PLK5 MRGPRG-AS1 ICAM2 EPN1 TAFA3 CAMK1 KANK1 BAIAP3 CHUK ASNS DNAJB4 CDRT15P3 LOC440028 ANKAR PIM2 LATS2 PLTP PLK1 COLGALT2 KCTD19 MIR766 LGALS3
GNB4 FCMR ABCB6 CMC1 LOC100507557 MUS81 MIR17HG ALPK1 EML6 PDCD5 HRH1 DPPA2 NDUFA5 NFAM1 GOPC AQP5 PPP1R35 CACNA2D4 MIR27A GTF2F2 MYC CLIC3 ATOH8 LOC100379224 CPO
PLPP3 ANTXRL PEMT MMP11 PDZD11 LRRIQ1 CSAD ADCY6 HSPA2 ATOH7 FPR1 C8G IL20RB MAP2K1 EVI5L ALDH16A1 PON2 HCG18 JTB IFI27 IMP4 MIR3659 DNAAF3 ARHGAP28 PIGB
INTS8 GPHN ALG11 IGFBP4 AKAP12 C11orf52 ENTREP1 LRRC61 MIR3913-2 LIMA1 SPMIP6 DCAF15 JAK3 GPKOW MTMR8 PHF23 LOC100507462 KDM4D PIGT PMPCB KCTD13 AKAP11 NFXL1 COG2 GLE1
NPFFR1 N4BP3 KRTAP1-5 CLEC4A LOC100506746 MIR4462 HSD17B4 BECN1 NFKB1 MARCHF7 GIMAP4 KIN CELF5 GATAD2A PERM1 BDKRB2 CBX8 INO80 NET1 AKTIP EXO1 NAA50 NDUFA8 PCYT1A NAB1
FAM86EP CIRSR NFE2L1 CFAP97 HAND2 MRPS24 DDX39A MIR210 KCNH5 CCDC186 PEX11B DDIT4 GPC5 CCDC34 CAPN15 ANKRD18B LRIT2 ABL1 ALG10B LCP1 ODAD1 ACOT12 GSX1 NKAPP1 DNAJC3
CYRIA GJB1 IFITM2 KLHL24 PEX6 MYBL1 AIFM2 FAM161A METTL5 TEX55 DBF4B MYOM1 CANX PHF21B INSR ASPHD1 CCSER1 IL6ST ABI3 CARS1 ANXA11 COLEC12 FAS-AS1 NUDT8 MUC5AC
CPNE4 ADAM33 MYRF PPP1R10 NUS1 MEMO1 CADPS2 ALKBH4 CALCOCO2 PPP1R7 ITIH1 ENKD1 COL16A1 LAMB2 FANCF CHRNA9 GPR132 DOK7 LRTOMT GAK ACTB MIR222 NRM KLHL38 FOLH1
RUSF1 F2RL3 CMAS ACADSB IGFBP3 SACK1G C6orf52 GYG1 MDH1 ACOX2 PCID2 SLC49A3 CGREF1 ASB16-AS1 ATG4D GUCA1B CDC42BPA GPR179 P2RY12 MOSPD1 PABPC4L SVBP GNB3 PML KIRREL1
HOXD8 ADORA2A OPN3 OR2F1 CNPY2 OR8B12 BDH1 MIR646HG MFSD8 P2RX5 LOC100129617 MIR126 FLJ44511 ATG16L1 DUS4L ATF7IP2 CASP9 KDM8 DUSP22 MIR3661 DDX25 BRD3OS IKBIP IGSF3 NBPF10
IL2RG IL37 BIN1 CHCHD3 KCNJ2 APEX2 CENPW GNG12 ASAH2B MIR4269 MTMR4 CCDC180 MYRF-AS1 HSF2 PIN1 MIR4767 ARFGAP1 DHRS3 MIR129-1 COA7 GDF11 LINC02902 FIBCD1 MBD5 DAW1
AMBP DNAJA2 KCNT1 LINGO1 NUFIP1 CRTC2 PRMT2IP FAM162A CHCHD1 INTS1 PIAS3 AGA KIF5A LIF GRM2 CDC26 EVA1C EPHX1 LRFN1 LRRC27 MRPS33 FBXO10 IL10 C19orf33 NAP1L1
ARFGAP3 IL17D MRPL24 KAT7 C4orf36 ARHGAP17 BMP2 H1-5 MSL2 FBH1 NAA10 BSPRY MYORG CSRP2 DNAH6 CASK GIN1 FOXK1 FAM78B BIRC6 HOXC13 DAG1 FBXO4 HDC LINC00229
ATP5MF CRBN DHRS7 CARD8 DDX19B BCL2L12 AKR1B15 CDCA4 FKBPL MIR3142 MSMB GOLGA7B ACTMAP CFAP210 CD207 ORC1 DLG1 PDLIM2 PCF11 GPR15LG DSG2 MCOLN2 IDH3G NUP155 CRLF3
LOC100132077 ASRGL1 HHAT DSP PALD1 FAM181B NUAK1 BTD IER3IP1 LY75-CD302 MIR4423 HBP1 LINC01121 EMC2 CISD2 HOXA4 CUL9 PCBP3 CH25H KATNBL1 NQO2 DIXDC1 CENPI MIR4734 EML1
ESPNP MTHFD2L LINC00189 PET117 ACTL8 DAB1 FBXL19 MEOX1 GLRB IFT81 IMMT CMC4 H3P6 IL23R LCA5L GFRA3 GDAP1 G3BP1 HPN LOC285847 C8B ABHD12 GUSBP2 NFIB CBX3
NEURL4 PCNP HPRT1 FLT1 LINC00523 H3C11 DST NLRP6 PPFIA1 DYNC1LI1 IWS1 ATP6V0E1 NDUFV3 FAM131C CD14 MTF1 ASPA CADM2 LEMD2 FADS2 PAPPA ID2 CYB5R4 MON2 CRY1
DLL4 ACY3 MINDY4 PDGFA CXCL3 ENDOD1 NSMCE4A ISOC2 HFE NOVA1 FCRLB HCAR2 CLASP1 FBXO22 FRRS1L MTERF4 NTPCR ARMCX4 TWNK KIF18B C4orf46 PIGU CD2AP MIR219A1 NFAT5
C6orf132 PCMT1 HECW1 CXCR1 ADGRE5 EARS2 CUL7 CHRNA6 MT1A MIR4500HG ATAD5 DENND10 ZNF875 PVALEF MUTYH MIR18A H1-10 KCNC3 ARHGAP5 FRAT2 EIF3M CSNK1E FCSK PKP2 FOXM1
ARPIN-AP3S2 GNG11 CTNNA3 EZH2 MIR4739 MIR4779 IL2 MUSK P2RX6 EPB41L5 NDUFAF4 MINPP1 OSBPL11 DTD1 ELN IFFO2 PPP2R3B GSG1 GNG2 BTG4 BAIAP2L2 HNF4A CAMSAP1 MIRLET7A1 MIR192
CTBP1 CD79A BEND3 AHCYL2 PLEKHG4 FZD8 CD302 ISCA2 EEF1G CATSPERE PANK2 GCSAM POFUT4 GP1BB FABP1 MOB2 LGALS13 NEU4 MAP10 FUT2 NDUFS6 EIF1AD NIPA1 LOC730668 MAJIN
LIAT1 ELK3 GZMM BABAM1 PPIL6 MTPN MYH11 GPHRB CUL4B LOC283194 DOCK1 CYB5D1 ISG20L2 MAN2B2 FST CFAP95 MIR497HG AZI2 KBTBD11 NLRX1 CACNG2 CSTPP1 GJB2 H4C3 DUS1L
LOC642852 LRCH3 PNRC1 PARK7 LHX3 IGFL4 JAKMIP1 HIP1R FGFR1OP2 PARL PCNX4 RETREG1 GRWD1 GHDC CEACAM5 LRRC55 DSC2 CCT8L2 PIK3IP1 CBL STEEP1 MED14 GNB1 NKX3-1 PKN3
BMP5 PIK3C2A PPP1R27 C19orf81 MIR4659B BRAP CCDC116 MAP3K11 ANKRD20A11P MIR132 IFIT1 CLN3 CACYBP ALG12 CCL25 NALF1 MSLN MIR3189 ABT1 ART4 DNAH12 MAD2L1BP CETP GOLGA8A CLPS
GSC2 NDUFS5 CAMK2N2 ACP7 TMEM266 C15orf40 DNAJC25 PPFIBP2 DHX33 STYXL2 PAX2 AXDND1 H2AZ2 DNAJC14 ANKS1B MIS18BP1 MTX3 EBPL ACHE FABP5P3 KREMEN1 OTUD7B LAPTM4B ADAMTS10 MAP3K15
IP6K3 ACCS IDI2 DBI MIR1250 MAN2C1 DNMBP-AS1 CISD3 GARRE1 CD63 AAK1 CAD NRTN CEBPD NDRG3 NLGN2 DMBT1 KCNE2 KDM6B CELA2B TOP6BL HSD17B11 BCL2L15 MRPL33 NPR1
ISCU MYH7B KIFBP LINC01551 LINC01554 NEDD1 C2orf68 AIP NPAT LOC100289511 MITF MCM8 INSL6 MNT MOB1A ATOSA IFI30 BUB1B CEP68 KDSR KRT13 NICOL1 CEMP1 CIPC ACBD7
MIR181B2 LOC100131655 GBP6 C2orf66 MIR4678 MRPS26 INPP5B NDUFB10 GJC3 LINC02860 ARRDC4 DPF2 ACTR1A IL11RA IDO2 LYRM7 DEPDC7 AQP3 INTS7 BSND GPN2 HSPG2 LINC00254 CCDC163 ARHGAP42
NFS1 GK ORC2 ACAA2 PLEKHO2 IGSF9 GPATCH2 LRRC28 PLEKHM1 PIK3CD-AS1 CES2 D2HGDH LYRM1 PPP4C NMB FOSL2 PMS1 CYP27B1 FMNL3 ANKRD9 ATP9B COX15 LRRC72 MYB LCE3D
POGZ PECAM1 PALM3 C7orf25 BPNT1 ATP5PF CYP17A1 BRPF1 HNRNPU DISP2 NOD2 MRPL16 CCNE2 DDX42 PITX3 GPALPP1 FAAH H19 MYH16 FBXO2 C3orf49 CENPC CACNA1F FAM131A CCNI2
AANAT H1-0 NFATC3 PCBD2 KLHDC8B ASGR1 BDNF FKRP JMY MINDY1 WASHC3 CCDC90B E2F8 ACSL3 MIR3960 ARMC6 LOC389247 AP3D1 HYAL3 PPARD CHAF1B NEUROD2 HMGA1 ATE1 MPZ
FASTKD2 CPEB1 HCFC1 NUP62 C19orf73 AMN1 IMMP2L OGN CCDC150 DIRC3 KIF16B DYNLT3 ASTL MIR150 LRRC8C LINC00242 FAAP24 PDXK ICOSLG MIR4427 ICE2 HOXC4 LOC285626 C1orf226 PCGF2
CCNYL1 GATAD1 CACUL1 GUSBP1 CHN1 EFCAB12 EEA1 PAICS BTBD2 DDX50 ACSL5 FOXR2 LUC7L3 CX3CR1 MAN2A1 H1-9P ASB5 NPHP3 C9orf72 FAM24B-CUZD1 LOC100128076 MED4 IL10RB IMPACT CTSV

Set: RCOR1
REST corepressor 1. This gene encodes a protein that is well-conserved, downregulated at birth, and with a specific role in determining neural cell differentiation. The encoded protein binds to the C-terminal domain of REST (repressor element-1 silencing transcription factor). [provided by RefSeq, Aug 2011] (NCBI Entrez Gene Database, 23186)
Link: http://www.ncbi.nlm.nih.gov/gene/23186
